Organism: Homo sapiens
Source: Enrichr library Jensen COMPARTMENTS
Set type: proteins located in a subcellular compartment
Resource: http://compartments.jensenlab.org/

Genes (44):
SPIRE2, HMCN2, RDX, RHOA, CEP55, STAMBP, PLK4, RACGAP1, PPP1CC, ITGB1, MASTL, SEPTIN7, RAB21, DCTN3, PITPNM1, RAB11FIP3, RHOB, RAB11FIP4, PKN2, SVIL, RHOC, MYH9, SEPTIN6, SSH1, NDE1,
PLCD3, SEPTIN12, MYH10, PKN1, RALA, NF2, ECT2, MYLK, ZFYVE19, SEPTIN2, OR2A4, LIMA1, PSTPIP1, WDR73, MEN1, FSD1, ARF6, RAB11A, HMCN1

Gene list: Cleavage furrow
